# HOB(WBbt:0004761)

Organism: Caenorhabditis elegans
Source: WormEnrichr library Anatomic Associations WormBase 2018
Set type: genes associated with an anatomical structure

Genes (24):
- atp-2 (ATP synthase subunit beta, mitochondrial)
- ccpp-1 (Cytosolic carboxypeptidase 1)
- cho-1 (High-affinity choline transporter 1)
- cil-7 (CILiary localization)
- cwp-5 (Coexpressed With Polycystins)
- daf-19 (RFX-like transcription factor daf-19)
- egl-46 (Transcription factor egl-46)
- flp-5 (GAKFIRF-amide)
- klp-6 (Kinesin-like protein)
- lov-1 (Location of vulva defective 1)
- mab-21 (Protein male abnormal 21)
- mapk-15 (Mitogen-activated protein kinase 15)
- nlp-8 (SFDRMGGTEFGLM)
- nphp-1 (Nephrocystin-1-like protein)
- nphp-2 (ANK_REP_REGION domain-containing protein)
- nphp-4 (uncharacterized protein)
- osm-6 (Intraflagellar transport protein 52 C-terminal domain-containing protein)
- osm-9 (Ion transport domain-containing protein)
- pkd-2 (Polycystin-2)
- pros-1 (Homeobox protein prospero homolog 1)
- stam-1 (Signal transducing adapter molecule 1)
- tba-6 (Tubulin alpha chain)
- unc-17 (Vesicular acetylcholine transporter unc-17)
- unc-7 (Innexin;Innexin unc-7)
